GO term: positive regulation of midbrain dopaminergic neuron differentiation
Species: Mus musculus
Database: Gene Ontology annotations
Description: Any process that activates or increases the frequency, rate or extent of midbrain dopaminergic neuron differentiation.
Identifier: GO:1904958
Synonyms: positive regulation of DA neurogenesis from midbrain floor plate; positive regulation of mDA neuron differentiation; positive regulation of midbrain DA neurogenesis; positive regulation of midbrain dopaminergic neuron production; up regulation of DA neurogenesis from midbrain floor plate; up regulation of mDA neuron differentiation
Parent terms: is a positive regulation of dopaminergic neuron differentiation; is a regulation of midbrain dopaminergic neuron differentiation
Regulates: positively regulates midbrain dopaminergic neuron differentiation
Aspect: biological process
Evidence codes: IMP mutant phenotype

Genes annotated directly (1):
- Dkk1 (dickkopf WNT signaling pathway inhibitor 1): involved in, IMP PMID:21347250
